Organism: Drosophila melanogaster
Source: Gene Ontology annotations
Aspect: molecular function
Evidence codes: IBA biological aspect of ancestor; IC inferred by curator; IEA electronic annotation; ISS sequence or structural similarity; NAS non-traceable author statement

Genes annotated directly (24):
- mt:ATPase8 (mitochondrial ATPase subunit 8): contributes to, NAS (part of proton motive force-driven ATP synthesis; occurs in mitochondrial inner membrane; has input hydron; has input ADP(3-); has output hydron) PMID:15693940; ISS
- ATPsynGL (ATP synthase, subunit G-like): contributes to, ISS; IBA
- ATPsynCF6L (ATP synthase, coupling factor 6-like): contributes to, ISS
- ATPsynD (ATP synthase, subunit D): contributes to, NAS (part of proton motive force-driven ATP synthesis; occurs in mitochondrial inner membrane; has input hydron; has input ADP(3-); has output hydron) PMID:15693940; ISS; IBA
- ATPsynF (ATP synthase, subunit F): contributes to, NAS (part of proton motive force-driven ATP synthesis; occurs in mitochondrial inner membrane; has input hydron; has input ADP(3-); has output hydron) PMID:15693940; ISS; IBA
- ATPsynepsilonL (ATP synthase, epsilon subunit-like): contributes to, ISS; IBA | enables, IEA
- ATPsynCF6 (ATP synthase, coupling factor 6): contributes to, NAS (part of proton motive force-driven ATP synthesis; occurs in mitochondrial inner membrane; has input hydron; has input ADP(3-); has output hydron) PMID:15693940; ISS
- ATPsynC (ATP synthase, subunit C): contributes to, NAS (part of proton motive force-driven ATP synthesis; occurs in mitochondrial inner membrane; has input hydron; has input ADP(3-); has output hydron) PMID:15693940; ISS
- ATPsynE (ATP synthase, subunit E): contributes to, NAS (part of proton motive force-driven ATP synthesis; occurs in mitochondrial inner membrane; has input hydron; has input ADP(3-); has output hydron) PMID:15693940; ISS; IBA
- ATPsyngamma (ATP synthase, gamma subunit): contributes to, NAS (part of proton motive force-driven ATP synthesis; occurs in mitochondrial inner membrane; has input hydron; has input ADP(3-); has output hydron) PMID:15693940; ISS; IBA | enables, IEA
- sun (stunted): contributes to, NAS (part of proton motive force-driven ATP synthesis; occurs in mitochondrial inner membrane; has input hydron; has input ADP(3-); has output hydron) PMID:15693940; ISS; IBA | enables, IEA
- blw (bellwether): contributes to, NAS (part of proton motive force-driven ATP synthesis; occurs in mitochondrial inner membrane; has input hydron; has input ADP(3-); has output hydron) PMID:15693940; ISS; IBA | enables, IEA
- knon (knotted onions): contributes to, ISS; IBA
- ATPsynbetaL (ATP synthase, beta subunit-like): contributes to, ISS; IBA | enables, IEA
- ATPsynbeta (ATP synthase, beta subunit): contributes to, NAS (part of proton motive force-driven ATP synthesis; occurs in mitochondrial inner membrane; has input hydron; has input ADP(3-); has output hydron) PMID:15693940; ISS; IBA | enables, IEA
- ATPsynO (ATP synthase, oligomycin sensitivity conferring protein): contributes to, NAS (part of proton motive force-driven ATP synthesis; occurs in mitochondrial inner membrane; has input hydron; has input ADP(3-); has output hydron) PMID:15693940; ISS; IBA | enables, IEA
- mt:ATPase6 (mitochondrial ATPase subunit 6): contributes to, NAS (part of proton motive force-driven ATP synthesis; occurs in mitochondrial inner membrane; has input hydron; has input ADP(3-); has output hydron) PMID:15693940; ISS; IBA
- ATPsynB (ATP synthase, subunit B): contributes to, NAS (part of proton motive force-driven ATP synthesis; occurs in mitochondrial inner membrane; has input hydron; has input ADP(3-); has output hydron) PMID:15693940; ISS; IBA
- ATPsynG (ATP synthase, subunit G): contributes to, NAS (part of proton motive force-driven ATP synthesis; occurs in mitochondrial inner membrane; has input hydron; has input ADP(3-); has output hydron) PMID:15693940; ISS; IBA
- CG15459 (uncharacterized protein): contributes to, IC
- ATPsyndelta (ATP synthase, delta subunit): contributes to, NAS (part of proton motive force-driven ATP synthesis; occurs in mitochondrial inner membrane; has input hydron; has input ADP(3-); has output hydron) PMID:15693940; ISS; IBA | enables, IEA
- CG17300 (uncharacterized protein): contributes to, ISS; IBA
- Neb-cGP (Neb-cGP): contributes to, IC; NAS (part of proton motive force-driven ATP synthesis; occurs in mitochondrial inner membrane; has input hydron; has input ADP(3-); has output hydron) PMID:15693940
- CG15458 (uncharacterized protein): contributes to, IC

Complexes and other annotated entities (2):
- Mitochondrial proton-transporting ATP synthase complex, testis-specific variant: enables, NAS PMID:15693940
- Mitochondrial proton-transporting ATP synthase complex: enables, NAS PMID:15693940

GO term: proton-transporting ATP synthase activity, rotational mechanism
Enables the synthesis of ATP from ADP and phosphate by the transfer of protons from one side of a membrane to the other by a rotational mechanism driven by a gradient according to the reaction: ADP + phosphate + 5 H+(out) => ATP + H2O + 4 H+(in).
Identifier: GO:0046933
Synonyms: hydrogen ion transporting ATP synthase activity, rotational mechanism
Parent terms: is a proton channel activity; is a ligase activity
